vesicle fusion with Golgi apparatus
Candida albicans SC5314, Gene Ontology annotations

The joining of the lipid bilayer membrane around a vesicle to the lipid bilayer membrane around the Golgi.

Identifier: GO:0048280
Parent terms: is a vesicle fusion; is a Golgi organization; part of Golgi vesicle transport
Aspect: biological process
Evidence codes: IBA biological aspect of ancestor; IEA electronic annotation

Genes annotated directly (4):
- SEC22 (SNAP receptor): involved in, IBA
- TIP1 (transporter): involved in, IBA
- USO1 (Uso1p): acts upstream of or within, IEA
- VTI1 (v-SNARE protein): involved in, IBA
